Organism: Homo sapiens
Source: miEAA, miRWalk GO mature

microRNAs (91):
- hsa-miR-16-5p
- hsa-miR-221-3p
- hsa-miR-125b-5p
- hsa-miR-877-3p
- hsa-miR-92a-3p
- hsa-miR-1303
- hsa-miR-19b-3p
- hsa-miR-20a-5p
- hsa-miR-27b-3p
- hsa-miR-30a-5p
- hsa-miR-877-5p
- hsa-miR-133b
- hsa-miR-449b-5p
- hsa-miR-92b-3p
- hsa-miR-744-3p
- hsa-miR-30c-5p
- hsa-miR-26a-5p
- hsa-let-7e-5p
- hsa-miR-1236-3p
- hsa-miR-142-3p
- hsa-miR-338-3p
- hsa-miR-522-3p
- hsa-miR-320a-3p
- hsa-let-7f-5p
- hsa-miR-215-5p
- hsa-miR-130a-3p
- hsa-miR-130b-3p
- hsa-miR-146b-3p
- hsa-miR-34a-5p
- hsa-miR-155-5p
- hsa-miR-615-3p
- hsa-miR-126-3p
- hsa-miR-122-5p
- hsa-miR-335-5p
- hsa-miR-10b-5p
- hsa-miR-101-3p
- hsa-miR-32-5p
- hsa-miR-1229-3p
- hsa-miR-98-5p
- hsa-miR-484
- hsa-miR-103a-3p
- hsa-miR-34b-5p
- hsa-miR-128-3p
- hsa-miR-34b-3p
- hsa-miR-562
- hsa-miR-429
- hsa-miR-124-3p
- hsa-miR-10a-5p
- hsa-miR-34c-5p
- hsa-miR-222-3p
- hsa-miR-195-5p
- hsa-miR-340-5p
- hsa-miR-218-5p
- hsa-miR-192-5p
- hsa-miR-326
- hsa-let-7b-5p
- hsa-miR-140-5p
- hsa-miR-141-3p
- hsa-miR-520h
- hsa-miR-744-5p
- hsa-miR-30d-5p
- hsa-miR-9-5p
- hsa-miR-204-5p
- hsa-miR-375-3p
- hsa-miR-19a-3p
- hsa-miR-652-3p
- hsa-let-7a-5p
- hsa-miR-324-5p
- hsa-miR-206
- hsa-miR-24-3p
- hsa-miR-224-5p
- hsa-miR-138-5p
- hsa-miR-200c-3p
- hsa-miR-145-5p
- hsa-miR-449a
- hsa-miR-199a-3p
- hsa-miR-21-5p
- hsa-miR-194-5p
- hsa-miR-1-3p
- hsa-miR-31-5p
- hsa-miR-331-3p
- hsa-miR-18a-5p
- hsa-let-7d-5p
- hsa-miR-196a-5p
- hsa-miR-23b-3p
- hsa-miR-633
- hsa-miR-17-5p
- hsa-miR-26b-5p
- hsa-let-7e
- hsa-miR-205-5p
- hsa-miR-200b-3p

microRNA set: GO0009611 response to wounding
